Relations of Homo sapiens FOXK1 in curated interaction databases, through Pathway Commons

FOXK1 interacts with ABHD10 (IntAct/BioGRID) [PMID 25609649]; AGGF1 (IntAct/BioGRID) [PMID 25609649]; AGTPBP1 (IntAct/BioGRID) [PMID 25609649]; AHCY (IntAct/BioGRID) [PMID 25609649]; AHCYL1 (BioGRID) [PMID 33961781]; AHCYL2 (IntAct/BioGRID) [PMID 28514442, 33961781]; AMOT (IntAct/BioGRID) [PMID 19615732]; ANKRD28 (IntAct/BioGRID) [PMID 25609649]; ANKRD52 (IntAct/BioGRID) [PMID 25609649]; AP5Z1 (IntAct/BioGRID) [PMID 25609649]; APEX1 (BioGRID) [PMID 34079125]; AR (BioGRID) [PMID 33640491]; ARHGAP24 (BioGRID) [PMID 36168627]; ARID4A (IntAct/BioGRID) [PMID 25609649, 33961781]; ARID4B (IntAct/BioGRID) [PMID 25609649]; ARIH1 (BioGRID) [PMID 27565346]; ASH2L (BioGRID) [PMID 34079125]; ASXL1 (IntAct/BioGRID) [PMID 26416890, 27705803, 32669118, 32683582]; ASXL2 (IntAct/BioGRID) [PMID 26186194, 26416890, 27705803, 28514442, 32669118]; ASXL3 (BioGRID) [PMID 32669118]; ATP1A1 (BioGRID) [PMID 33961781]; BAG2 (BioGRID) [PMID 33961781]; BAG5 (BioGRID) [PMID 32850835]; BAP1 (IntAct/BioGRID) [PMID 19615732, 19815555, 20805357, 25451922, 25609649, 27705803 and 4 more]; BID (BioGRID) [PMID 31536960].
FOXK1 interacts with BLTP3A (IntAct/BioGRID) [PMID 25609649]; BMI1 (IntAct/BioGRID) [PMID 34316702]; BRD4 (BioGRID) [PMID 31239290, 32416067]; BRMS1 (IntAct/BioGRID) [PMID 25609649]; BRMS1L (IntAct/BioGRID) [PMID 25609649]; BTF3 (BioGRID) [PMID 33644029]; CACYBP (BioGRID) [PMID 35831314]; CAP1 (BioGRID) [PMID 35831314]; CAPZA1 (BioGRID) [PMID 35831314]; CCDC85A (BioGRID) [PMID 33961781]; CCT5 (BioGRID) [PMID 35831314]; CCT6A (BioGRID) [PMID 35831314]; CD6 (BioGRID) [PMID 33961781]; CENPA (BioGRID) [PMID 34079125]; CHEK2 (IntAct/BioGRID) [PMID 25609649]; CIC (BioGRID) [PMID 29844126]; CLASRP (BioGRID) [PMID 33961781]; CMYA5 (BioGRID) [PMID 22863883]; CNBP (BioGRID) [PMID 35831314]; COIL (BioGRID) [PMID 34079125]; CTBP1 (BioGRID) [PMID 26186194]; DCAF7 (IntAct/BioGRID) [PMID 27173435, 35016035]; DDR1 (BioGRID) [PMID 36736316]; DDR2 (IntAct/BioGRID) [PMID 35384245, 36736316]; DNAI2 (BioGRID) [PMID 33961781].
FOXK1 interacts with DOP1B (BioGRID) [PMID 33961781]; DPF2 (BioGRID) [PMID 28533407]; DVL2 (IntAct/BioGRID) [PMID 25609649, 31340145, 33961781, 34299191, 36398662]; DVL3 (IntAct/BioGRID) [PMID 28514442, 33961781]; DYRK1B (IntAct/BioGRID) [PMID 23602568, 32707033]; EEF1AKMT3 (BioGRID) [PMID 33961781]; EEF1D (BioGRID) [PMID 22863883]; EEF2 (BioGRID) [PMID 35831314]; EFTUD2 (BioGRID) [PMID 28515276]; EGLN3 (BioGRID) [PMID 26972000]; EIF2AK3 (IntAct/BioGRID) [PMID 25609649]; ELF1 (IntAct/BioGRID) [PMID 35140242]; ELF2 (IntAct/BioGRID) [PMID 35140242]; ELF4 (IntAct/BioGRID) [PMID 35140242]; ELK3 (IntAct/BioGRID) [PMID 35140242]; EP300 (BioGRID) [PMID 31753913, 33742100]; ESR1 (IntAct/BioGRID) [PMID 31527615]; ESR2 (BioGRID) [PMID 29509190]; FAXC (BioGRID) [PMID 33961781]; FBLN5 (BioGRID) [PMID 33961781]; FEV (IntAct/BioGRID) [PMID 35140242]; FHL2 (BioGRID) [PMID 33961781]; FHL3 (BioGRID) [PMID 33961781]; FOXK2 (IntAct/BioGRID) [PMID 25609649]; FOXO3 (IntAct/BioGRID) [PMID 25609649].
FOXK1 interacts with FYCO1 (IntAct/BioGRID) [PMID 20562859]; GAPVD1 (BioGRID) [PMID 22863883]; GARS1 (BioGRID) [PMID 35831314]; GATAD1 (BioGRID) [PMID 26841866]; GOLGA2 (BioGRID) [PMID 34079125]; GPS2 (IntAct/BioGRID) [PMID 25609649, 26186194, 28514442, 33961781]; GSTM3 (BioGRID) [PMID 33961781]; H3-3A (BioGRID) [PMID 36089195]; H3-3B (BioGRID) [PMID 36089195]; H4C1 (BioGRID) [PMID 30804502]; H4C11 (BioGRID) [PMID 30804502]; H4C12 (BioGRID) [PMID 30804502]; H4C13 (BioGRID) [PMID 30804502]; H4C14 (BioGRID) [PMID 30804502]; H4C15 (BioGRID) [PMID 30804502]; H4C16 (BioGRID) [PMID 30804502]; H4C2 (BioGRID) [PMID 30804502]; H4C3 (BioGRID) [PMID 30804502]; H4C4 (BioGRID) [PMID 30804502]; H4C5 (BioGRID) [PMID 30804502]; H4C6 (BioGRID) [PMID 30804502]; H4C8 (BioGRID) [PMID 30804502]; H4C9 (BioGRID) [PMID 30804502]; HCFC1 (BioGRID) [PMID 25451922]; HDAC1 (IntAct/BioGRID) [PMID 26496610, 28514442, 33961781].
FOXK1 interacts with HDAC2 (IntAct/BioGRID) [PMID 25609649]; HNRNPUL1 (BioGRID) [PMID 35831314]; HSPA1A (BioGRID) [PMID 32687490]; HSPA1B (BioGRID) [PMID 32687490]; HSPA7 (BioGRID) [PMID 32687490]; HSPA8 (BioGRID) [PMID 32687490]; HSPBP1 (BioGRID) [PMID 33961781]; IKZF1 (IntAct/BioGRID) [PMID 28514442, 33961781]; ING1 (BioGRID) [PMID 33961781]; ING2 (IntAct/BioGRID) [PMID 25609649, 33961781]; IRF2 (IntAct/BioGRID) [PMID 21903422, 28514442, 33961781]; KANK2 (IntAct/BioGRID) [PMID 25609649]; KARS1 (BioGRID) [PMID 35831314]; KAT6A (BioGRID) [PMID 26186194, 26416890, 27705803, 28514442, 32669118]; KBTBD4 (BioGRID) [PMID 33417871]; KCMF1 (BioGRID) [PMID 33961781]; KDM6A (BioGRID) [PMID 29785026]; KIAA0513 (IntAct/BioGRID) [PMID 25609649]; KLF12 (IntAct/BioGRID) [PMID 35140242]; KLF15 (IntAct/BioGRID) [PMID 35140242]; KLF3 (IntAct/BioGRID) [PMID 35140242]; KLF5 (IntAct/BioGRID) [PMID 35140242]; KLF8 (IntAct/BioGRID) [PMID 35140242]; KLF9 (BioGRID) [PMID 35140242]; KLHDC3 (IntAct/BioGRID) [PMID 26186194, 28514442, 33961781].
FOXK1 interacts with LHX2 (IntAct/BioGRID) [PMID 35140242]; LHX3 (IntAct/BioGRID) [PMID 35140242]; LHX4 (IntAct/BioGRID) [PMID 35140242]; LMNA (BioGRID) [PMID 35831314]; MAP1LC3A (IntAct) [PMID 20562859]; MAP1LC3B (IntAct) [PMID 20562859]; MAPK14 (BioGRID) [PMID 26186194]; MAX (IntAct/BioGRID) [PMID 25609649]; MBD5 (BioGRID) [PMID 36180891]; MBD6 (BioGRID) [PMID 36180891]; MCC (BioGRID) [PMID 33961781]; METTL22 (BioGRID) [PMID 23349634]; MTMR4 (BioGRID) [PMID 28675297]; MYCL (IntAct/BioGRID) [PMID 28514442]; MYCN (BioGRID) [PMID 35013218]; NAA10 (BioGRID) [PMID 26344197]; NCOR1 (IntAct/BioGRID) [PMID 25609649]; NFATC1 (BioGRID) [PMID 27637333]; NFATC2 (BioGRID) [PMID 27637333]; NHLH1 (IntAct/BioGRID) [PMID 35140242]; NIBAN1 (BioGRID) [PMID 22863883]; NINL (BioGRID) [PMID 26485645]; NPAS1 (BioGRID) [PMID 33961781]; NPRL2 (BioGRID) [PMID 33961781]; NTRK1 (BioGRID) [PMID 25921289].
FOXK1 interacts with NUDT3 (BioGRID) [PMID 35831314]; NUP35 (BioGRID) [PMID 32344865]; OTUB1 (BioGRID) [PMID 35831314]; PABPC1 (BioGRID) [PMID 35831314]; PAX6 (IntAct/BioGRID) [PMID 35140242]; PAX9 (IntAct/BioGRID) [PMID 35140242]; PDCD6IP (IntAct) [PMID 37219487]; PDGFRB (IntAct/BioGRID) [PMID 26496610, 28514442, 33961781]; PFKL (BioGRID) [PMID 35831314]; PHKA2 (IntAct/BioGRID) [PMID 25609649]; PHKG2 (IntAct/BioGRID) [PMID 25609649]; PLBD1 (BioGRID) [PMID 33961781]; PLEC (BioGRID) [PMID 35831314]; PLEKHA4 (BioGRID) [PMID 31091453]; PML (BioGRID) [PMID 34795231]; POLD2 (BioGRID) [PMID 22863883]; PPM1G (BioGRID) [PMID 35271311]; PPP6R1 (BioGRID) [PMID 25609649]; PRMT5 (BioGRID) [PMID 22863883]; PRNP (BioGRID) [PMID 36543142]; PSG11 (BioGRID) [PMID 33961781]; PSMA1 (BioGRID) [PMID 22863883]; PTEN (BioGRID) [PMID 31685992]; PYGB (BioGRID) [PMID 35831314]; RAB11FIP5 (BioGRID) [PMID 31536960].
FOXK1 interacts with RABEP2 (BioGRID) [PMID 33961781]; RABGGTB (IntAct/BioGRID) [PMID 26186194, 28514442, 33961781]; RB1 (IntAct/BioGRID) [PMID 25609649]; RBBP7 (IntAct/BioGRID) [PMID 26186194, 28514442, 33961781]; RBL1 (IntAct/BioGRID) [PMID 25609649]; RBL2 (IntAct/BioGRID) [PMID 25609649]; RFXANK (BioGRID) [PMID 33961781]; RIGI (BioGRID) [PMID 32513696]; RIPPLY3 (BioGRID) [PMID 33961781]; RNPS1 (IntAct/BioGRID) [PMID 26496610, 33961781]; SAP130 (IntAct/BioGRID) [PMID 25609649]; SAP30 (IntAct/BioGRID) [PMID 25609649, 26496610, 33961781]; SCRIB (IntAct/BioGRID) [PMID 25609649]; SFN (IntAct) [PMID 36931259]; SIN3A (IntAct/BioGRID) [PMID 25609649]; SINHCAF (IntAct/BioGRID) [PMID 28514442, 33961781]; SOX15 (IntAct/BioGRID) [PMID 35140242]; SOX2 (IntAct/BioGRID) [PMID 28794006, 35140242]; SOX5 (IntAct/BioGRID) [PMID 35140242]; SP7 (IntAct/BioGRID) [PMID 35140242]; SPINT1 (BioGRID) [PMID 33961781]; SRF (BioGRID) [PMID 17670796]; STAG2 (IntAct) [PMID 29867216]; STIP1 (BioGRID) [PMID 33239621]; SUDS3 (IntAct/BioGRID) [PMID 25609649].
FOXK1 interacts with TANC2 (BioGRID) [PMID 33961781]; TBC1D4 (IntAct/BioGRID) [PMID 25609649, 33961781]; TBL1XR1 (IntAct/BioGRID) [PMID 25609649]; TBR1 (IntAct/BioGRID) [PMID 35140242]; TEX264 (BioGRID) [PMID 26186194]; TFAP4 (IntAct/BioGRID) [PMID 28514442, 33961781]; TGIF2LX (BioGRID) [PMID 33961781]; TIPARP (BioGRID) [PMID 35439318]; TLX1 (IntAct/BioGRID) [PMID 35140242]; TLX3 (IntAct/BioGRID) [PMID 35140242]; TMEM192 (BioGRID) [PMID 33961781]; TNFRSF1A (IntAct/BioGRID) [PMID 28514442, 33961781]; TOP3B (BioGRID) [PMID 35748872]; TP53 (IntAct/BioGRID) [PMID 25609649]; TP53BP1 (IntAct/BioGRID) [PMID 25609649]; TP63 (IntAct/BioGRID) [PMID 28514442, 33961781]; TPM1 (BioGRID) [PMID 22863883]; TRAK2 (IntAct/BioGRID) [PMID 26186194, 28514442, 33961781]; TRIM67 (BioGRID) [PMID 33378226, 36215168]; TRIM9 (BioGRID) [PMID 33378226]; TULP3 (IntAct/BioGRID) [PMID 28514442, 33961781]; UBA2 (BioGRID) [PMID 26344197]; UBA7 (IntAct/BioGRID) [PMID 25609649]; UBE2O (BioGRID) [PMID 34921745]; UBE4B (BioGRID) [PMID 26344197].
FOXK1 interacts with UBR4 (IntAct/BioGRID) [PMID 25609649]; UBXN6 (BioGRID) [PMID 33961781]; USP24 (BioGRID) [PMID 22863883]; USP28 (IntAct/BioGRID) [PMID 25609649]; USP47 (IntAct/BioGRID) [PMID 25609649]; VASP (BioGRID) [PMID 22863883]; VIM (BioGRID) [PMID 22863883]; VIRMA (BioGRID) [PMID 29507755]; WEE2-AS1 (BioGRID) [PMID 36168628]; XPO1 (BioGRID) [PMID 26673895]; YWHAB (IntAct/BioGRID) [PMID 17353931, 26344197, 28514442, 33961781, 35271311, 36931259]; YWHAE (IntAct/BioGRID) [PMID 36931259]; YWHAG (IntAct/BioGRID) [PMID 28514442, 33961781, 35271311, 36931259]; YWHAH (IntAct/BioGRID) [PMID 28514442, 33961781, 36931259]; YWHAQ (IntAct/BioGRID) [PMID 36931259]; YWHAZ (BioGRID) [PMID 36931259]; ZBED10P (BioGRID) [PMID 33961781]; ZBTB39 (IntAct/BioGRID) [PMID 28514442]; ZNF330 (BioGRID) [PMID 34079125]; ZNF428 (IntAct/BioGRID) [PMID 28514442, 33961781]; ZRANB1 (BioGRID) [PMID 35944360].